# HDDC2

Organism: Homo sapiens
Source: miEAA, NPInter mature

microRNAs (2):
- hsa-miR-877-3p
- hsa-miR-93-3p
